Organism: Homo sapiens
Source: DISEASES (Jensen lab), knowledge channel; confidence from 1 to 5

Genes annotated directly (2):
- SAA1 (serum amyloid A1): confidence 3, AmyCo
- SAA2 (serum amyloid A2): confidence 3, AmyCo

Genes annotated directly: confidence 5, MedlinePlus (15):
IL1A, IL1R2, ERAP2, IL12B, PTGER4, IL17A, IL23R, HLA-B, IL1R1, IL6R, IL27, STAT3, CARD9, ERAP1, TYK2

Term: ankylosing spondylitis
An arthritis that results in inflammation in the joints of the spine and pelvis. The disease has symptom pain, has symptom stiffness in the spine, has symptom stiffness in the neck, has symptom stiffness in the hips, has symptom stiffness in the jaw and has symptom stiffness in the rib cage.
Identifier: DOID:7147
Synonyms: ankylosing spondylarthritides; ankylosing spondylarthritis; ankylosing spondyloarthritides; ankylosing spondyloarthritis; Bechterew's disease; Bechterew Disease
Parent terms: is a autoimmune disease of musculoskeletal system; is a ankylosis; is a primary immunodeficiency disease; is a spondylitis; is a arthritis
